Organism: Homo sapiens
Source: Harmonizome dataset DGIdb Drug Targets 2026
Set type: drug
Association: protein-drug associations by data aggregation and curation
Measurement: association by data aggregation

Genes (10):
RPS6KA2 RPS6KB2 RPS6KA6 RPS6KA1 RPS6KA3 AKT2 AKT3 RPS6KB1 PTEN AKT1

Gene set: TAS0612
Link: https://dgidb.org/results?searchType=drug&searchTerms=TAS0612
